# Methemoglobinemia

Organism: Homo sapiens
Source: Enrichr library Jensen DISEASES
Set type: genes associated with a disease
Resource: http://diseases.jensenlab.org/

Genes (15):
AADAC, PPP3R1, KIF17, MREG, CYB5R2, ABHD10, CYB5R4, LCTL, SHB, PSMB6, MUSTN1, MT-CYB, CYB5A, CIPC, CYB5R3
